Organism: Homo sapiens
Source: Probes & Drugs

Targets (6):
- HT1: biochemical pActivity 6.49
- SLC2A1 (solute carrier family 2 member 1): biochemical pActivity 6.49
- LMGT2: biochemical pActivity 6.65
- REP: biochemical pActivity 6.72
- CAWG_05553: cellular pActivity 5.83
- HSF1 (heat shock transcription factor 1): cellular pActivity 6.52

Compound: ANISOMYCIN
